Organism: Schizosaccharomyces pombe
Source: PomBase single-locus phenotype annotations

Genes whose perturbation gives this phenotype (1):
- fbh1 (DNA helicase I, ubiquitin ligase F-box adaptor Fbh1): fbh1delta (deletion, Electrophoretic mobility shift assay data) PMID:40594858

Phenotype: FYPO:0010078
Identifier: FYPO:0010078
